Set: Cortical Cataract
Species: Homo sapiens
Database: Harmonizome dataset DisGeNET Gene-Disease Associations
Description: A cataract which affects the layer of the lens surrounding the nucleus, i.e., the lens cortex. It is identified by its unique wedge or spoke appearance. (Human Phenotype Ontology, HP_0100019)
Link: https://www.disgenet.org/browser/0/1/0/C0271160
Set type: disease
Association: gene-disease associations curated from genetic association studies
Measurement: genetic association by data aggregation from genome-wide association and other genetic association studies

Genes (68):
ACE, AKR1B1, APP, ASPG, ATF3, BDNF, BFSP1, BGLAP, BLM, CCL11, CCN2, CCNH, CDK7, CRYAA, CRYGS, CTNND2, CYBB, CYP11A1, CYREN, DDR1, EPHA2, ERCC2, ERCC3, ERCC5, ERCC6,
FKBP5, FN1, GDF15, GHSR, GJA8, GLB1, GSTM1, GSTP1, GSTT1, GTF2H1, GTF2H2, GTF2H3, GTF2H4, GTF2H5, IFNG, KLK3, LSS, MAPK8, MGAM, MIP, MUC4, NFE2L2, NPEPPS, OGG1, P2RY12,
PAX6, PLAG1, POMC, PROS1, PSAT1, RGN, SDC1, SERPINH1, SI, SLC16A3, SLC16A4, SST, STAT3, TGFB1, TIMP1, TNNI3, VWF, WRN
